Organism: Mus musculus
Source: miEAA, miRTarBase mature

microRNAs (9):
mmu-miR-129-1-3p, mmu-miR-129-2-3p, mmu-miR-3071-5p, mmu-miR-3086-3p, mmu-miR-335-5p, mmu-miR-3971, mmu-miR-5098, mmu-miR-532-3p, mmu-miR-673-3p

microRNA set: Nat8f3
